Organism: Homo sapiens
Source: Alliance of Genome Resources disease annotations
Evidence codes: IAGP association of genotype and phenotype; IEA electronic annotation

Associated genes (1):
- PJVK (pejvakin): implicated, IAGP | implicated via orthology, IEA based on Pjvk (Mmu)

Disease: autosomal recessive nonsyndromic deafness 59
An autosomal recessive nonsyndromic deafness that is characterized by prelingual onset with severe to profound, stable hearing loss and has material basis in mutation in the DFNB59 gene on chromosome 2q31.
Identifier: DOID:0110511
Synonyms: autosomal recessive deafness 59; AUTOSOMAL RECESSIVE NONSYNDROMIC HEARING LOSS 59; DFNB59; PJVK-RELATED DISORDER
Parent terms: is a autosomal recessive nonsyndromic deafness
